GO term: glutathione dehydrogenase (ascorbate) activity
Species: Drosophila melanogaster
Database: Gene Ontology annotations
Description: Catalysis of the reaction: dehydroascorbate + 2 glutathione = L-ascorbate + glutathione disulfide.
Identifier: GO:0045174
Synonyms: dehydroascorbate reductase activity
Parent terms: is a glutathione disulfide oxidoreductase activity; is a antioxidant activity; is a oxidoreductase activity, acting on a sulfur group of donors, quinone or similar compound as acceptor
Aspect: molecular function
Evidence codes: IBA biological aspect of ancestor; IDA direct assay; IEA electronic annotation

Genes annotated directly (4):
- GstO1 (Glutathione S transferase O1): enables, IDA PMID:16712527; IEA; IBA
- GstO2 (Glutathione S transferase O2): enables, IDA PMID:16712527; IDA PMID:24533905; IEA; IBA
- GstO3 (Glutathione S transferase O3): enables, IDA PMID:16712527; IEA; IBA
- se (sepia): enables, IDA PMID:16712527; IBA; IEA
